Organism: Homo sapiens
Source: Probes & Drugs

Targets (8):
- RAB9A (RAB9A, member RAS oncogene family): biochemical pActivity 5.3
- HPGD (15-hydroxyprostaglandin dehydrogenase): biochemical pActivity 4.45
- FBXO3 (F-box protein 3): biochemical pActivity 4.7
- ALDH1A1 (aldehyde dehydrogenase 1 family member A1): biochemical pActivity 4.4
- FFP: biochemical pActivity 4.15
- LAP (Laryngeal adductor paralysis): biochemical pActivity 4.78
- HSD17B10 (hydroxysteroid 17-beta dehydrogenase 10): biochemical pActivity 4.45
- KDM4E (lysine demethylase 4E): biochemical pActivity 4.55

Compound: WAY-304626
